Organism: Homo sapiens
Source: Enrichr library CM4AI U2OS Protein Localization Assemblies
Set type: subunits of a protein complex or assembly
Resource: https://cm4ai.org/

Genes (24):
MAST4, PABIR1, SGO1, ZNF106, SIK2, PPP2R1A, LIMD1, SET, PRR14, CSDC2, PPP2R3C, CTIF, IER5, PPP2R1B, SERTAD2, ENSA, RBM7, ZCCHC8, CDCA4, IER2, SERTAD4, PPME1, ZNF462, PPP2R3B

Set: REGULATION OF CELL CYCLE AND GENE EXPRESSION
